# glucose-1-phosphatase activity

Organism: Rattus norvegicus
Source: Gene Ontology annotations
Aspect: molecular function
Evidence codes: IEA electronic annotation; ISO sequence orthology; ISS sequence or structural similarity

Catalysis of the reaction: alpha-D-glucose 1-phosphate + H2O = D-glucose + phosphate.

Genes annotated directly (2):
- Impa2 (inositol monophosphatase 2): enables, ISO
- Impa1 (inositol monophosphatase 1): enables, ISS; IEA; ISO

Identifier: GO:0008877
Parent terms: is a sugar-phosphatase activity
